negative regulation of exit from mitosis (GO:0001100)
Homo sapiens, miEAA, GO Annotations indirect mature

microRNAs (2):
hsa-miR-335-5p, hsa-miR-26b-5p
